Organism: Homo sapiens
Source: MSigDB 2026.2.Hs, Human Phenotype Ontology

Members (24):
APC, CDKN1B, CDKN2B, EPCAM, FLCN, HRAS, IFNG, KRAS, KRT17, MEN1, MLH1, MSH2, MSH6, NRAS, PIK3CA, PLCD1, PMS1, PMS2, PRDM10, PTEN, SUFU, TGFBR2, TSC1, TSC2

Gene list: HP_ANGIOFIBROMAS
Angiofibromas. Angiofibroma consist of many often dilated vessels. [https://orcid.org/0000-0002-0736-9199]
Exact source: HP:0010615
